Organism: Saccharomyces cerevisiae S288C
Source: Alliance of Genome Resources disease annotations
Evidence codes: IEA electronic annotation; ISS sequence or structural similarity

Associated genes (2):
- ERG27 (3-keto-steroid reductase): implicated, ISS based on HSD17B7 (Hsa) PMID:12829805
- ERG3 (C-5 sterol desaturase): implicated via orthology, IEA based on SC5D (Hsa)

Further genes annotated to more specific terms (13):
- FOX2 (bifunctional hydroxyacyl-CoA dehydrogenase/enoyl-CoA hydratase FOX2)
- GCY1 (glycerol 2-dehydrogenase (NADP(+)) GCY1)
- GRE3 (trifunctional aldehyde reductase/xylose reductase/glucose 1-dehydrogenase (NADP(+)))
- IFA38 (ketoreductase)
- IRC24 (sepiapterin reductase family protein IRC24)
- NCP1 (NADPH--hemoprotein reductase)
- NRE1 (sepiapterin reductase family protein)
- PEP4 (proteinase A)
- POL2 (DNA polymerase epsilon catalytic subunit)
- POX1 (acyl-CoA oxidase)
- PXA1 (ATP-binding cassette long-chain fatty acid transporter PXA1)
- YJR096W (aldo-keto reductase superfamily protein)
- YPR1 (trifunctional aldehyde reductase/carbonyl reductase (NADPH)/glucose 1-dehydrogenase (NADP(+)) YPR1)

Disease: steroid inherited metabolic disorder
A lipid metabolism disorder that involves defects in steroid metabolism.
Identifier: DOID:1701
Synonyms: congenital errors of steroid metabolism; inborn errors of steroid metabolism; Steroid Metabolic Diseases, Inborn; steroid metabolism, inborn errors
Parent terms: is a lipid metabolism disorder
Child terms with annotated genes: congenital bile acid synthesis defect (6); congenital adrenal hyperplasia (3); cytochrome P450 oxidoreductase deficiency (1); Antley-Bixler syndrome (1); cortisone reductase deficiency (2); 17-beta hydroxysteroid dehydrogenase 3 deficiency (2)
